# 19196471

Organism: Sus scrofa
Source: miEAA, miRBase Pubmed precursor

microRNAs (28):
ssc-let-7c, ssc-mir-1, ssc-mir-101-1, ssc-mir-101-2, ssc-mir-107, ssc-mir-122, ssc-mir-124a-1, ssc-mir-124a-2, ssc-mir-128-1, ssc-mir-133a-1, ssc-mir-133a-2, ssc-mir-146b, ssc-mir-181a-1, ssc-mir-181b-2, ssc-mir-184, ssc-mir-204, ssc-mir-205, ssc-mir-21, ssc-mir-215, ssc-mir-216-1, ssc-mir-217-1, ssc-mir-30a, ssc-mir-30b, ssc-mir-30c-2, ssc-mir-450a,
ssc-mir-503, ssc-mir-9-1, ssc-mir-9-2
